ATP13A3 (Homo sapiens): relations recorded in curated interaction databases

ATP13A3 interacts with ADGRG5 (IntAct/BioGRID) [PMID 28514442, 33961781]; AGPAT3 (BioGRID) [PMID 33961781]; AGPAT4 (BioGRID) [PMID 33961781]; AIFM1 (BioGRID) [PMID 33961781]; ANKFY1 (BioGRID) [PMID 34079125]; ARF6 (BioGRID) [PMID 34079125]; ATP9A (BioGRID) [PMID 33961781]; AUP1 (BioGRID) [PMID 33961781]; AVPR2 (BioGRID) [PMID 33961781]; B3GAT2 (BioGRID) [PMID 33961781]; B3GAT3 (BioGRID) [PMID 33961781]; B4GAT1 (BioGRID) [PMID 33961781]; BET1 (BioGRID) [PMID 33961781]; BRI3BP (BioGRID) [PMID 33961781]; C11orf52 (BioGRID) [PMID 34079125]; C3orf52 (BioGRID) [PMID 33961781]; C5AR1 (BioGRID) [PMID 33961781]; C5AR2 (IntAct/BioGRID) [PMID 28514442, 33961781]; CCR6 (BioGRID) [PMID 33961781]; CD9 (IntAct) [PMID 26686862]; CDC42 (BioGRID) [PMID 31871319]; CHRNB4 (BioGRID) [PMID 33961781]; CMTM5 (BioGRID) [PMID 33961781]; CYP19A1 (BioGRID) [PMID 33961781]; DHCR24 (BioGRID) [PMID 33961781].
ATP13A3 interacts with DOLK (BioGRID) [PMID 33961781]; DPY19L1 (BioGRID) [PMID 33961781]; ELOVL3 (BioGRID) [PMID 33961781]; ENTPD4 (BioGRID) [PMID 33961781]; F2RL1 (BioGRID) [PMID 33961781]; FADS1 (BioGRID) [PMID 33961781]; FFAR1 (BioGRID) [PMID 33961781]; FHIP1A (IntAct) [PMID 34882091]; FHIP1B (IntAct) [PMID 34882091]; FPR2 (BioGRID) [PMID 33961781]; GJA1 (BioGRID) [PMID 34079125]; GJD3 (BioGRID) [PMID 34079125]; GP9 (BioGRID) [PMID 33961781]; GPR17 (BioGRID) [PMID 33961781]; GPR173 (BioGRID) [PMID 33961781]; GPR182 (BioGRID) [PMID 33961781]; GPR35 (BioGRID) [PMID 33961781]; GPR45 (BioGRID) [PMID 33961781]; GPR55 (BioGRID) [PMID 33961781]; GPR88 (BioGRID) [PMID 33961781]; GPR89A (BioGRID) [PMID 33961781]; GPR89B (BioGRID) [PMID 33961781]; GPRC5B (BioGRID) [PMID 33961781]; HACD2 (BioGRID) [PMID 33961781]; HCRTR2 (BioGRID) [PMID 33961781].
ATP13A3 interacts with HCST (BioGRID) [PMID 33961781]; HRAS (BioGRID) [PMID 30639242]; HSD3B7 (BioGRID) [PMID 34079125]; ISLR (IntAct/BioGRID) [PMID 26186194, 28514442, 33961781]; JPH1 (BioGRID) [PMID 33961781]; KLRD1 (BioGRID) [PMID 33961781]; KRAS (BioGRID) [PMID 30639242, 34079125]; KRTCAP2 (BioGRID) [PMID 33961781]; LAMP1 (BioGRID) [PMID 34079125]; LAMP2 (BioGRID) [PMID 34079125]; LAMP3 (BioGRID) [PMID 34079125]; LAMTOR1 (BioGRID) [PMID 34079125]; LGALS12 (BioGRID) [PMID 33961781]; LGALS3 (IntAct/BioGRID) [PMID 26186194, 28514442, 33961781]; LGALS8 (IntAct/BioGRID) [PMID 26186194, 28514442, 33961781]; LGALS9 (IntAct/BioGRID) [PMID 26186194, 28514442, 33961781]; LGALS9B (BioGRID) [PMID 33961781]; LHFPL6 (BioGRID) [PMID 33961781]; LYN (BioGRID) [PMID 34079125]; MARCKS (BioGRID) [PMID 34079125]; MAS1 (IntAct/BioGRID) [PMID 28514442, 33961781]; MGARP (BioGRID) [PMID 33961781]; MT-ND4 (BioGRID) [PMID 33961781]; NIPAL1 (BioGRID) [PMID 33961781]; OPALIN (BioGRID) [PMID 33961781].
ATP13A3 interacts with OR10H2 (BioGRID) [PMID 33961781]; ORMDL3 (BioGRID) [PMID 33961781]; P2RX2 (BioGRID) [PMID 33961781]; P2RY10 (BioGRID) [PMID 33961781]; P2RY2 (BioGRID) [PMID 33961781]; P2RY6 (IntAct/BioGRID) [PMID 30833792]; P2RY8 (IntAct/BioGRID) [PMID 26186194, 28514442, 33961781]; PIGH (BioGRID) [PMID 33961781]; PIGM (BioGRID) [PMID 33961781]; PLEKHA4 (BioGRID) [PMID 31091453]; PXMP2 (BioGRID) [PMID 33961781]; RAB11A (BioGRID) [PMID 34079125]; RAB2A (BioGRID) [PMID 34079125]; RAB35 (BioGRID) [PMID 34079125]; RAB4A (BioGRID) [PMID 34079125]; RAB5A (BioGRID) [PMID 34079125]; RAB5C (BioGRID) [PMID 34079125]; RAB9A (BioGRID) [PMID 34079125]; RAC1 (BioGRID) [PMID 31871319]; RAC2 (BioGRID) [PMID 31871319]; RAC3 (BioGRID) [PMID 31871319]; RER1 (BioGRID) [PMID 33961781]; RFT1 (BioGRID) [PMID 33961781]; RHOA (BioGRID) [PMID 31871319]; RHOB (BioGRID) [PMID 31871319, 34079125].
ATP13A3 interacts with RHOC (BioGRID) [PMID 31871319]; RHOD (BioGRID) [PMID 31871319]; RHOF (BioGRID) [PMID 31871319]; RHOG (BioGRID) [PMID 31871319]; RHOJ (BioGRID) [PMID 31871319]; RHOQ (BioGRID) [PMID 31871319]; S1PR4 (BioGRID) [PMID 33961781]; SKAP2 (BioGRID) [PMID 33961781]; SLC10A7 (BioGRID) [PMID 33961781]; SLC15A3 (IntAct/BioGRID) [PMID 30833792]; SLC22A4 (BioGRID) [PMID 33961781]; SLC35B2 (BioGRID) [PMID 33961781]; SLC39A4 (BioGRID) [PMID 33961781]; SLC43A3 (BioGRID) [PMID 33961781]; SLC7A3 (BioGRID) [PMID 33961781]; SPCS1 (BioGRID) [PMID 33961781]; SPPL2B (BioGRID) [PMID 33961781]; SPPL3 (BioGRID) [PMID 33961781]; STARD3NL (BioGRID) [PMID 33961781]; STX7 (BioGRID) [PMID 34079125]; TGOLN2 (IntAct/BioGRID) [PMID 29568061]; TLCD3A (BioGRID) [PMID 33961781]; TLCD4 (BioGRID) [PMID 33961781]; TMCO3 (IntAct/BioGRID) [PMID 28514442, 33961781]; TMED5 (BioGRID) [PMID 33961781].
ATP13A3 interacts with TMEM161B (BioGRID) [PMID 33961781]; TMEM9 (BioGRID) [PMID 33961781]; TMEM9B (BioGRID) [PMID 33961781]; TPRA1 (IntAct/BioGRID) [PMID 28514442, 33961781]; TPST2 (BioGRID) [PMID 33961781]; TRIM67 (BioGRID) [PMID 36215168]; TSPAN15 (BioGRID) [PMID 33961781]; TSPAN3 (BioGRID) [PMID 33961781]; TYROBP (BioGRID) [PMID 33961781]; UNC93B1 (IntAct/BioGRID) [PMID 30833792]; UPK2 (BioGRID) [PMID 33961781]; UQCRH (BioGRID) [PMID 33961781]; VIPR2 (BioGRID) [PMID 33961781]; VIRMA (BioGRID) [PMID 29507755]; VKORC1L1 (BioGRID) [PMID 33961781]; WDR41 (BioGRID) [PMID 33961781]; YIPF3 (IntAct/BioGRID) [PMID 28514442, 33961781]; YIPF4 (BioGRID) [PMID 33961781]; ZDHHC12 (BioGRID) [PMID 33961781]; ZDHHC13 (BioGRID) [PMID 33961781]; ZFPL1 (BioGRID) [PMID 34079125].